microRNA set: negative regulation of actin filament depolymerization (GO:0030835)
Species: Homo sapiens
Database: miEAA, GO Annotations indirect mature

microRNAs (89):
hsa-miR-1-3p, hsa-miR-106a-5p, hsa-miR-106b-5p, hsa-miR-10a-5p, hsa-miR-10b-5p, hsa-miR-124-3p, hsa-miR-1267, hsa-miR-130b-3p, hsa-miR-139-5p, hsa-miR-146a-3p, hsa-miR-148b-3p, hsa-miR-155-5p, hsa-miR-16-5p, hsa-miR-17-5p, hsa-miR-186-5p, hsa-miR-190a-3p, hsa-miR-19a-3p, hsa-miR-203a-3p, hsa-miR-20a-5p, hsa-miR-20b-5p, hsa-miR-27a-3p, hsa-miR-299-5p, hsa-miR-29b-2-5p, hsa-miR-302a-3p, hsa-miR-302b-3p,
hsa-miR-302c-3p, hsa-miR-302d-3p, hsa-miR-302e, hsa-miR-3074-3p, hsa-miR-30c-5p, hsa-miR-3120-3p, hsa-miR-3144-3p, hsa-miR-3152-5p, hsa-miR-3194-3p, hsa-miR-335-5p, hsa-miR-339-5p, hsa-miR-33a-5p, hsa-miR-3609, hsa-miR-3613-3p, hsa-miR-3613-5p, hsa-miR-3620-3p, hsa-miR-365a-3p, hsa-miR-367-5p, hsa-miR-371b-5p, hsa-miR-372-3p, hsa-miR-373-3p, hsa-miR-373-5p, hsa-miR-375-3p, hsa-miR-422a, hsa-miR-4259,
hsa-miR-451b, hsa-miR-4715-5p, hsa-miR-4766-5p, hsa-miR-4775, hsa-miR-4777-3p, hsa-miR-4796-3p, hsa-miR-483-3p, hsa-miR-490-5p, hsa-miR-496, hsa-miR-499a-3p, hsa-miR-5011-5p, hsa-miR-519a-3p, hsa-miR-519b-3p, hsa-miR-519c-3p, hsa-miR-519d-3p, hsa-miR-520a-3p, hsa-miR-520b-3p, hsa-miR-520c-3p, hsa-miR-520d-3p, hsa-miR-520e-3p, hsa-miR-526b-3p, hsa-miR-548ah-5p, hsa-miR-548az-5p, hsa-miR-548t-5p, hsa-miR-5691,
hsa-miR-6072, hsa-miR-616-5p, hsa-miR-670-3p, hsa-miR-6768-3p, hsa-miR-6777-3p, hsa-miR-6802-3p, hsa-miR-6805-3p, hsa-miR-6814-5p, hsa-miR-6836-3p, hsa-miR-6865-3p, hsa-miR-6891-3p, hsa-miR-875-5p, hsa-miR-877-3p, hsa-miR-93-5p
